Organism: Homo sapiens
Source: miEAA, GO Annotations indirect mature

microRNAs (22):
hsa-miR-4279, hsa-miR-26a-5p, hsa-miR-6513-3p, hsa-miR-6504-3p, hsa-miR-1297, hsa-miR-7151-3p, hsa-miR-6747-3p, hsa-miR-4438, hsa-miR-4722-3p, hsa-miR-6814-5p, hsa-miR-26b-5p, hsa-miR-150-5p, hsa-miR-1976, hsa-miR-619-5p, hsa-miR-8062, hsa-miR-6506-5p, hsa-miR-6727-3p, hsa-miR-5697, hsa-miR-5089-5p, hsa-miR-6778-3p, hsa-miR-562, hsa-miR-4465

microRNA set: thiopurine S-methyltransferase activity (GO:0008119)
